microRNA set: Cebpd
Species: Mus musculus
Database: miEAA, TransmiR Transcription factors precursor

microRNAs (81):
- mmu-mir-7677
- mmu-mir-6963
- mmu-mir-6967-1
- mmu-mir-12191
- mmu-mir-6999
- mmu-mir-3966
- mmu-mir-7087
- mmu-mir-12178
- mmu-mir-1955
- mmu-mir-7233
- mmu-mir-6978
- mmu-mir-698
- mmu-mir-3971
- mmu-mir-6983
- mmu-mir-6367
- mmu-mir-7011
- mmu-mir-12180
- mmu-mir-1942
- mmu-mir-6346
- mmu-mir-6905
- mmu-mir-7678
- mmu-mir-5123
- mmu-mir-3084-2
- mmu-mir-6972
- mmu-mir-7064
- mmu-mir-1902
- mmu-mir-8101
- mmu-mir-6977
- mmu-mir-146b
- mmu-mir-7054
- mmu-mir-6348
- mmu-mir-6967-2
- mmu-mir-3057
- mmu-mir-7048
- mmu-mir-3473e
- mmu-mir-7059
- mmu-mir-21a
- mmu-mir-3960
- mmu-mir-6546
- mmu-mir-5103
- mmu-mir-8098
- mmu-mir-6957
- mmu-mir-761
- mmu-mir-330
- mmu-mir-2861
- mmu-mir-6928
- mmu-mir-3064
- mmu-mir-7047
- mmu-mir-1933
- mmu-mir-350
- mmu-mir-7676-2
- mmu-mir-6539
- mmu-mir-12201
- mmu-mir-3092
- mmu-mir-101c
- mmu-mir-6952
- mmu-mir-1948
- mmu-mir-6376
- mmu-mir-687
- mmu-mir-706
- mmu-mir-7075
- mmu-mir-6962
- mmu-mir-5623
- mmu-mir-15b
- mmu-mir-16-1
- mmu-mir-6997
- mmu-mir-6994
- mmu-mir-6954
- mmu-mir-6942
- mmu-mir-12196
- mmu-mir-345
- mmu-mir-3473d
- mmu-mir-8090
- mmu-mir-331
- mmu-mir-223
- mmu-mir-16-2
- mmu-mir-497b
- mmu-mir-5627
- mmu-mir-15a
- mmu-mir-12197
- mmu-mir-3084-1
